Relations of Homo sapiens ITPKA in curated interaction databases, through Pathway Commons

ITPKA interacts with ACTA1 (HPRD) [PMID 11468283]; ACTB (BioGRID) [PMID 34079125]; CALM1 (BioGRID/HPRD) [PMID 1660262, 33961781]; CALM2 (BioGRID/HPRD) [PMID 1660262, 33961781]; CALM3 (BioGRID/HPRD) [PMID 1660262, 33961781]; CAMK2A (HPRD) [PMID 11468283]; CAMK2B (HPRD) [PMID 11468283]; DBN1 (IntAct/BioGRID) [PMID 26496610]; ERBB2 (IntAct/BioGRID) [PMID 31980649]; ITSN2 (BioGRID) [PMID 22558309]; PRKACA (HPRD) [PMID 9374536]; PRKCA (HPRD) [PMID 9374536]; ZRANB1 (BioGRID) [PMID 35944360].